Organism: Homo sapiens
Source: DIANA-TarBase v9

Targets supported by PAR-CLIP (140):
- ACTN4 (actinin alpha 4)
- ADGRE5 (adhesion G protein-coupled receptor E5)
- ADGRL1 (adhesion G protein-coupled receptor L1)
- AMOTL1 (angiomotin like 1)
- AMOTL2 (angiomotin like 2)
- ANKRD42 (ankyrin repeat domain 42)
- APOL6 (apolipoprotein L6)
- ARAP3 (ArfGAP with RhoGAP domain, ankyrin repeat and PH domain 3)
- ARHGAP17 (Rho GTPase activating protein 17)
- ATOSB (atos homolog B)
- ATP5MC1 (ATP synthase membrane subunit c locus 1)
- ATXN7L3 (ataxin 7 like 3)
- AXL (AXL receptor tyrosine kinase)
- BBC3 (BCL2 binding component 3)
- BCL9L (BCL9 like)
- BIRC5 (baculoviral IAP repeat containing 5)
- BLTP3A (bridge-like lipid transfer protein family member 3A)
- CALR (calreticulin)
- CCDC69 (coiled-coil domain containing 69)
- CCN1 (cellular communication network factor 1)
- CCNI (cyclin I)
- CDC42EP4 (CDC42 effector protein 4)
- CDK6 (cyclin dependent kinase 6)
- CEP170B (centrosomal protein 170B)
- CIZ1 (CDKN1A interacting zinc finger protein 1)
- CLTB (clathrin light chain B)
- CNOT12 (CCR4-NOT transcription complex subunit 12)
- CUL4A (cullin 4A)
- CUX1 (cut like homeobox 1)
- DCBLD1 (discoidin, CUB and LCCL domain containing 1)
- DDX54 (DEAD-box helicase 54)
- DENND1A (DENN domain containing 1A)
- DNPEP (aspartyl aminopeptidase)
- DRAP1 (DR1 associated protein 1)
- DYNC1H1 (dynein cytoplasmic 1 heavy chain 1)
- EEF1G (eukaryotic translation elongation factor 1 gamma)
- EIF4G1 (eukaryotic translation initiation factor 4 gamma 1)
- EP300 (EP300 lysine acetyltransferase)
- EPHA2 (EPH receptor A2)
- FAM168B (family with sequence similarity 168 member B)
- FAM91A1 (family with sequence similarity 91 member A1)
- FLII (FLII actin remodeling protein)
- FN1 (fibronectin 1)
- FUS (FUS DNA/RNA binding protein)
- GAPDH (glyceraldehyde-3-phosphate dehydrogenase)
- GATAD2A (GATA zinc finger domain containing 2A)
- GGA3 (golgi associated, gamma adaptin ear containing, ARF binding protein 3)
- GNB1 (G protein subunit beta 1)
- GRN (granulin precursor)
- HCFC1 (host cell factor C1)
- HIPK2 (homeodomain interacting protein kinase 2)
- HM13 (histocompatibility minor 13)
- HSPA1A (heat shock protein family A (Hsp70) member 1A)
- HUWE1 (HECT, UBA and WWE domain containing E3 ubiquitin protein ligase 1)
- INF2 (inverted formin 2)
- INTS11 (integrator complex subunit 11)
- ITGA3 (integrin subunit alpha 3)
- KCTD5 (potassium channel tetramerization domain containing 5)
- KIRREL1 (kirre like nephrin family adhesion molecule 1)
- KRT7 (keratin 7)
- LAMA3 (laminin subunit alpha 3)
- LAMB3 (laminin subunit beta 3)
- LARP1 (La ribonucleoprotein 1, translational regulator)
- LMAN2 (lectin, mannose binding 2)
- LMBR1L (limb development membrane protein 1 like)
- LRP1 (LDL receptor related protein 1)
- MAP4 (microtubule associated protein 4)
- MAPKAPK2 (MAPK activated protein kinase 2)
- MED13L (mediator complex subunit 13L)
- MSN (moesin)
- MYCBP2 (MYC binding protein 2)
- MYO1C (myosin IC)
- NBEAL2 (neurobeachin like 2)
- NCOA3 (nuclear receptor coactivator 3)
- NCOA6 (nuclear receptor coactivator 6)
- NFE2L1 (NFE2 like bZIP transcription factor 1)
- NIT2 (nitrilase family member 2)
- OGDH (oxoglutarate dehydrogenase)
- PALM2AKAP2 (PALM2 and AKAP2 fusion)
- PCBD1 (pterin-4 alpha-carbinolamine dehydratase 1)
- PDCD6IP (programmed cell death 6 interacting protein)
- PDPR (pyruvate dehydrogenase phosphatase regulatory subunit)
- PHGDH (phosphoglycerate dehydrogenase)
- PIGO (phosphatidylinositol glycan anchor biosynthesis class O)
- PLEC (plectin)
- PMEPA1 (prostate transmembrane protein, androgen induced 1)
- POLA1 (DNA polymerase alpha 1, catalytic subunit)
- PPM1G (protein phosphatase, Mg2+/Mn2+ dependent 1G)
- PPP1CA (protein phosphatase 1 catalytic subunit alpha)
- PPP1CC (protein phosphatase 1 catalytic subunit gamma)
- PPP5C (protein phosphatase 5 catalytic subunit)
- PRDX1 (peroxiredoxin 1)
- PRRC2A (proline rich coiled-coil 2A)
- PSAP (prosaposin)
- PTK7 (protein tyrosine kinase 7 (inactive))
- RAB11FIP3 (RAB11 family interacting protein 3)
- RAB35 (RAB35, member RAS oncogene family)
- RASSF7 (Ras association domain family member 7)
- RC3H2 (ring finger and CCCH-type domains 2)
- REEP3 (receptor accessory protein 3)
- ROMO1 (reactive oxygen species modulator 1)
- RPL3 (ribosomal protein L3)
- RTL8B (retrotransposon Gag like 8B)
- S100A6 (S100 calcium binding protein A6)
- SAFB (scaffold attachment factor B)
- SAMD4B (sterile alpha motif domain containing 4B)
- SBF2 (SET binding factor 2)
- SCAMP3 (secretory carrier membrane protein 3)
- SCYL1 (SCY1 like pseudokinase 1)
- SF3B2 (splicing factor 3b subunit 2)
- SH2D3A (SH2 domain containing 3A)
- SIMC1 (SUMO interacting motifs containing 1)
- SIPA1L1 (signal induced proliferation associated 1 like 1)
- SLC35A4 (solute carrier family 35 member A4)
- SLC35B2 (solute carrier family 35 member B2)
- SLC44A2 (solute carrier family 44 member 2 (CTL2 blood group))
- SMARCA5 (SNF2 related chromatin remodeling ATPase 5)
- SOCS3 (suppressor of cytokine signaling 3)
- SOX13 (SRY-box transcription factor 13)
- SRP14 (signal recognition particle 14)
- SRSF4 (serine and arginine rich splicing factor 4)
- STK35 (serine/threonine kinase 35)
- TEAD3 (TEA domain transcription factor 3)
- THBS1 (thrombospondin 1)
- TIMM44 (translocase of inner mitochondrial membrane 44)
- TJP1 (tight junction protein 1)
- TLE5 (TLE family member 5, transcriptional modulator)
- TMBIM6 (transmembrane BAX inhibitor motif containing 6)
- TMEM179B (transmembrane protein 179B)
- TSC22D2 (TSC22 domain family member 2)
- TUBB (tubulin beta class I)
- UBR4 (ubiquitin protein ligase E3 component n-recognin 4)
- UPF1 (UPF1 RNA helicase and ATPase)
- VCL (vinculin)
- VEGFB (vascular endothelial growth factor B)
- YIPF2 (Yip1 domain family member 2)
- YWHAG (tyrosine 3-monooxygenase/tryptophan 5-monooxygenase activation protein gamma)
- ZNF410 (zinc finger protein 410)
- ZNFX1 (zinc finger NFX1-type containing 1)
- ZNRD2 (zinc ribbon domain containing 2)

microRNA: hsa-miR-1234-3p
